Organism: Mus musculus
Source: MouseCyc, ConsensusPathDB

Genes (3):
- Gart (phosphoribosylglycinamide formyltransferase)
- Ppat (phosphoribosyl pyrophosphate amidotransferase)
- Pfas (phosphoribosylformylglycinamidine synthase (FGAR amidotransferase))

Pathway: superpathway of 5-aminoimidazole ribonucleotide biosynthesis
